RBM34
Homo sapiens, Enrichr library huMAP

Set type: proteins that physically interact with the named protein or belong to its complex
Resource: http://proteincomplexes.org/

Genes (86):
BRIX1, CCDC137, DDX21, DDX24, DDX27, DDX31, DDX56, DHX30, DKC1, EBNA1BP2, EIF5B, FTSJ3, FYTTD1, GAR1, GLYR1, GNL3, GTPBP4, GZF1, IGF2BP3, IMP3, KRI1, LARP1, LIN28B, LLPH, LYAR,
MOV10, MRPS22, MRPS26, MRTO4, MYBBP1A, MYEF2, NIP7, NKRF, NOC3L, NOL12, NOP16, NOP53, NOP56, NOP58, NSA2, NSD2, PES1, POP1, PURA, RBM28, REXO4, RPF2, RPL10A, RPL13, RPL15,
RPL17, RPL18, RPL21, RPL23A, RPL26, RPL26L1, RPL27, RPL3, RPL30, RPL35A, RPL36, RPL36A, RPL6, RPL7, RPL7L1, RPLP2, RPS24, RPS3A, RPS8, RPS9, RRP1B, RRP8, RRP9, RRS1, SSB,
STAU2, SURF6, TENT4B, TTF1, UPF1, XRN2, YBX1, YTHDC2, ZC3HAV1, ZNF512, ZNF771
